GO term: cis-regulatory region sequence-specific DNA binding
Species: Bos taurus
Database: Gene Ontology annotations
Description: Binding to a specific upstream regulatory DNA sequence (transcription factor recognition sequence or binding site, located in cis relative to the transcription start site (i.e., on the same strand of DNA) of a gene transcribed by some RNA polymerase. Cis-regulatory sites are often referred to as a sequence motifs, enhancers, or silencers.
Identifier: GO:0000987
Parent terms: is a transcription cis-regulatory region binding
Child terms with annotated genes: RNA polymerase II cis-regulatory region sequence-specific DNA binding (678); RNA polymerase III cis-regulatory region sequence-specific DNA binding (7)
Aspect: molecular function
Further genes annotated only to more specific terms: 653
Evidence codes: IBA biological aspect of ancestor; IEA electronic annotation; ISS sequence or structural similarity

Genes annotated directly (8):
- DMRT1 (doublesex and mab-3 related transcription factor 1): enables, ISS; IEA
- ELL3 (elongation factor for RNA polymerase II 3): enables, ISS; IBA
- FOXN3 (forkhead box N3): enables, IBA
- FOXN4 (forkhead box N4): enables, IBA
- G3X796: enables, IBA
- GATA3 (GATA binding protein 3): enables, ISS
- HMGB2 (high mobility group box 2): enables, ISS; IEA
- XBP1 (X-box binding protein 1): enables, ISS

Genes annotated directly: enables, IEA (31):
- HEY1 (hes related family bHLH transcription factor with YRPW motif 1)
- HOXD13 (homeobox D13)
- SOX9 (SRY-box transcription factor 9)
- MIXL1 (Mix paired-like homeobox)
- SOX8 (SRY-box transcription factor 8)
- TWIST1 (twist family bHLH transcription factor 1)
- HOXA13 (homeobox A13)
- SRF (serum response factor)
- E2F1 (E2F transcription factor 1)
- HIF1A (hypoxia inducible factor 1 subunit alpha)
- HNF1B (HNF1 homeobox B)
- MESP1 (mesoderm posterior bHLH transcription factor 1)
- E2F2 (E2F transcription factor 2)
- ZNF704 (zinc finger protein 704)
- ZNF516 (zinc finger protein 516)
- GATA5 (GATA binding protein 5)
- E2F3 (E2F transcription factor 3)
- NFKBIZ (NFKB inhibitor zeta)
- SMAD3 (SMAD family member 3)
- ATF2 (activating transcription factor 2)
- TIPARP (TCDD inducible poly(ADP-ribose) polymerase)
- ZNF395 (zinc finger protein 395)
- IRF4 (interferon regulatory factor 4)
- PAX2 (paired box 2)
- GATA1 (GATA binding protein 1)
- IRF7 (interferon regulatory factor 7)
- TUG1 (taurine up-regulated 1)
- NKX2-2 (NK2 homeobox 2)
- YY1 (YY1 transcription factor)
- RAD21 (RAD21 cohesin complex component)
- MYOG (myogenin)
